Organism: Sus scrofa
Source: Gene Ontology annotations
Aspect: biological process
Evidence codes: IBA biological aspect of ancestor

Genes annotated directly (1):
- APOB (apolipoprotein B): involved in, IBA

GO term: triglyceride mobilization
The release of triglycerides, any triester of glycerol, from storage within cells or tissues, making them available for metabolism.
Identifier: GO:0006642
Synonyms: triacylglycerol mobilization
Parent terms: is a triglyceride metabolic process
